# ZNF484 (zinc finger protein 484)

Organism: Homo sapiens
Source: TransmiR v3, ChIP-seq

Level 1: binding at a predicted promoter (4):
hsa-mir-12136, hsa-mir-153-1, hsa-mir-4793, hsa-mir-7-3

Level 2: binding at a promoter supported by high-throughput data (1):
- hsa-mir-1253
